Organism: Homo sapiens
Source: LncTarD

Positively regulated targets (1):
- CBS (cystathionine beta-synthase): Lung cancer, ceRNA(miR-6852), tumorigenesis(+);ferroptosis(-); PMID 30787392

Regulator (lncRNA or gene): LINC00336 (long independently transcribed non-coding RNA 336)
